Organism: Mus musculus
Source: miEAA, miRWalk GO mature

microRNAs (1):
mmu-miR-124-3p

microRNA set: GO0050764 regulation of phagocytosis
